# cell junction organization

Organism: Danio rerio
Source: FishEnrichr library Phenotype GeneRIF Predicted zscore
Set type: genes predicted for the term from their co-expression with genes already linked to it

Genes (75):
ackr3b, ajuba, akt2, alcamb, amotl2a, and1, and2, angptl2b, arf1, boc, cd2ap, cdon, cemip2, col18a1a, col1a1a, col1a1b, col4a5, col4a6, csnk1da, dld, dlx3b, dusp6, enc3, ephb4a, ephb4b,
ewsr1a, fbn3, fgfr1a, fgfr2, frem1b, frem3, fzd2, fzd7a, gli2a, gli2b, gpc4, hey1, hmcn2, ism1, itga8, itgav, jam3b, klf6a, krt8, lamb1a, lfng, lum, mmp14a, mmp14b, myh10,
ndrg1b, net1, notch3, pard6gb, pcdh18b, plod1a, ptch2, rab11a, six3b, smarca4a, smarcc1a, smo, sox5, sox9a, sp9, sparc, sulf1, tbx2b, tfap2a, vangl2, wls, wnt5b, yap1, ybx1, znf503
